# PPARA (peroxisome proliferator activated receptor alpha)

Organism: Homo sapiens
Source: ChEA3 tissue library, colon
Content: genes co-expressed with the factor in samples of this tissue

Co-expressed genes (299):
XIAP KIAA1671 PTPN3 SPPL2A PLCE1 SACK1F GK5 SLC35A3 PHLPP2 MARVELD2 GFPT1 UGT8 PRELID2 CORO2A CD2AP CTB-78O21.1 FZD5 MAP3K13 ATP7B HEPH ZKSCAN1 LCOR CLMN SPG11 ZNF440
RAB11FIP1 CTNND1 SYTL2 PAG1 CA13 NBR1 ACOX1 ARFGEF1 APOL6 AFDN USP54 SHROOM3 ATP8B1 MAGI3 ATP10B KLF3 SEPSECS CRYBG1 PPM1A CDH17 ARFGEF2 DYRK2 LY75 PHKB TLCD2
GAREM1 SNX30 PANK3 ATP8A1 MYORG MYO5B LNX2 FARP2 PPIP5K1 PTPRF DOP1B HNF4A SLC67A2 MIA2 SH3BGRL2 MGAT4A GUCY2C PLEKHH1 PLD1 FRYL SLC35F5 MYH14 ERBIN ACOT11 RP11-48O20.5
CDS1 ACSS2 TEP1 DAPK2 OCLN PLS1 DNM2 DSG2 PGPEP1 NCOR1 RALGPS1 USF3 SCIN SOS2 PFKFB2 NDUFS1 PEX26 NAPEPLD EPB41L4B LGR4 IQGAP2 KHNYN SLC30A4 MARVELD3 VSIG10
ZNF91 DSC2 APAF1 CYP3A5 MYO1D ABCC3 COL17A1 KIF13B INSR XK EPCAM NR5A2 SEMA5A PPARGC1B KIAA0232 NRIP1 RBM47 VPS13D CDH1 GCNT1 RAB11FIP4 MYO7B TMEM170A CD164 POF1B
CCDC186 SH3D19 UBR2 NR1I2 SLC35D1 TTC39B PRRG4 PATJ PIK3C2B RNFT1P2 CPT1A A1CF FOXO3 VIL1 BKGD CHP1 LRP1 MYO1E GPBP1L1 ZNF587 IYD UVSSA TMEM236 SDR42E1 PYROXD1
IRF6 SLC25A24 SMIM14 BLTP1 RREB1 YBX1P7 TM9SF3 CHD9 GCC2 RAPGEF5 ATP1B1 ATP11B SLC9A2 B3GNT5 CHPT1 PRLR FRMD3 ERBB3 ARHGAP42 HYCC2 FNIP2 LARGE1 MTND2P11 TOR1AIP2 GOLGA3
SGK2 TLCD4 ANKRD9 GIPC2 MOB3B RAVER2 BRWD3 MECOM DENND1B ZNF217 PSEN1 KCNK5 ZNF264 PGGT1B FAM110C RABGAP1L PPARG SLC22A5 KIF16B INO80D LANCL3 CASK UBN2 TGOLN2 RPS6KA3
SCAF11 PLA2R1 DUSP16 PTPRK AC004754.3 FHIP1A SLC41A2 AKAP9 KB-1247B1.1 CMTM4 PARP4 SYNJ2BP ARHGAP32 MICAL2 OTUD7B TRAK1 SNX13 FBXL20 SYTL4 SORL1 LRIG2 TMEM181 DMXL1 FEM1C ANKH
DNAJC16 PAQR8 LRRC1 DISP2 SPTBN1 DSP ATP1A1 TBC1D12 GPA33 ZZEF1 KBTBD11 ANK3 RC3H1 ABCA5 FBXO34 UBE3B RNF103 ROCK2 ZNF44 EXPH5 RASEF SECISBP2L NCOA2 AHNAK RALGAPA2
TMEM168 SACK1B GOLGA4 MYO6 KRT20 MYO1A MAP3K2 PTPRR MAPKAPK5 MAVS FMN1 CGN STXBP5 MPV17L PWWP2A TACC2 PPARGC1A ZNF514 EHHADH PLEKHA7 LPIN3 FLNB ZNF808 SBF2 IPMK
LMBRD2 PAFAH2 MBOAT1 FHDC1 RASSF6 COBL ARHGDIG PTBP3 PCK1 BAZ2B ARFGEF3 ZBTB38 AC091492.2 RNF128 SMG1 TOGARAM1 RUNDC1 KMT2C HOOK1 SULT1B1 SLC30A1 SATB2 PTK6 TBL1XR1
